# HB25 (AT5G65410) (part 4 of 5)

Organism: Arabidopsis thaliana
Source: AGRIS AtRegNet

DAP-seq targets, PMID 27203113, continued:
GME, SGP1, NF-YC10, TLL1, AT3G05725, CYP71B20, LCR50, AT4G26810, AT3G15980, Tic20-IV, CYCP3;2, TRFL1, AT4G36700, PDLP2, NAC006, AT3G44793, AT2G02795, CYP71B23, AT5G45210, FMO GS-OX2, AT3G30840, AT2G17740, DCL1, AT5G28523, IRE1A,
AT5G09975, AT2G01900, AT3G50250, AT1G64330, SKS2, AMT1;3, AT5G15570, AT1G01240, AT5G27902, AT5G17010, AT5G29613, ASP3, AT5G25530, CBF2, AT2G11240, AT4G06528, AT5G18085, AT5G44820, AT3G44115, EDA35, AT2G04150, NGA4, GL2, AT2G12100, FLP1,
AT3G42970, AT4G13440, DREB1A, MSRB9, Prx37, AT1G54440, AT1G43845, AT1G36060, AT1G22110, AT2G44210, AT5G07230, TPS9, AT1G52200, LCR86, AT4G04145, AGO7, AT2G06303, AT4G32342, AT5G07571, CIPK9, AT4G04310, PUB13, PCR2, AT5G24200, MYB67,
AT3G48070, AT1G53290, BIN2, AT4G07744, AT2G43620, AT3G55810, PHL1, WRKY12, AT3G47250, AT2G10800, BSK3, AT2G03550, AT5G35260, ATS1, AT1G77650, AT3G10470, AT2G15060, TCP4, AT3G43832, AHL1, AT1G69572, ILL6, AT5G27495, AT5G15120, AT3G30845,
EMF1, AT3G44840, ABIL4, AT1G77810, AT1G33260, AT5G04460, AT2G43260, XTH9, AT5G04160, LCR23, WRKY15, AT3G43573, AT5G28885, XTH15, AT5G38010, HINT 2, AT5G44020, AT1G31670, ROS4, AT5G57210, AT2G38010, AT1G59833, AT5G55860, AT3G46186, AT1G15670,
AT1G13840, AT5G24580, MIR824, AT1G60580, AT2G47480, AT1G70010, CYP705A32, GPT2, AT2G29660, AT2G13430, OPT1, ORG4, AT5G60800, SBP1, AT2G35155, AT2G42760, AT1G79130, AT3G60090, NPC6, AT2G38370, WRKY56, AT1G20640, AT5G27900, AT2G03740, AT5G35950,
LSH10, ARPC1B, AT1G35940, PP2A, AT5G44390, AT4G25670, AT5G42223, AT1G23910, AT2G06296, AT1G63820, HB40, AT1G59740, JAL33, AT5G64460, AT3G22240, ERF-1, AT2G30460, AT3G20620, AT3G20350, MIR157b, ST4B, AT3G21460, SAUR9, AT3G27870, ALDH2B7,
AT3G13610, AT1G70040, AT5G48570, ARI8, AT5G51105, SVP, AT4G24730, AT4G40085, AT3G20300, MYB62, AT2G01870, U3B, HAP8, AT1G59960, AT3G26935, SRO4, AT4G24590, AT1G67250, ATS, AT5G27500, AT5G61100, RbcX1, AT5G57000, AT4G05250, AT2G30380,
PUB26, AT4G35295, AT1G53025, AT4G27052, AT2G13851, AT3G28685, AT3G09950, CA1, AT5G53135, AT1G19530, PUB25, CTR1, LCR40, MS2, AT2G26680, AT5G42250, AT1G05340, AT4G12870, AT3G42310, AT2G42247, AT3G58210, AGP1, AT5G64130, AT4G35160, IDL5,
GA3OX4, AT5G40600, GLP9, AT2G05647, AT4G29570, AT5G42310, AT5G02230, AT3G43260, AT2G01820, AT3G19550, AT3G28170, AT5G66050, AT1G50410, AT5G23240, AT5G30545, AT4G18340, AT1G22610, GPAT1, CCR1, RGF1, ATCS, AT5G46325, LBA1, AT1G12590, MTHFR2,
VLN3, CLE41, AT5G46710, PnsB5, AT4G15690, AT1G19540, AT2G33320, AT1G21864, AT4G35320, AT1G57700, AT5G41755, AT5G47050, IOS1, CPT, AT4G10160, AT2G31540, AT5G15990, AT3G56310, AT2G28507, PIL6, HEN1, AT2G44830, AT3G30430, HVA22J, AGL95,
AT5G03705, UMAMIT34, FD3, AT2G15770, TRM10, PROPEP2, AT1G05950, ATMDAR2, AT2G21850, TPS13, AT5G51740, AT4G39060, AT3G29560, ZF3, AT2G15950, RALFL6, sks4, CM1, AT4G38810, AT5G43930, ABCF2, AT3G49307, ATL6, AT2G24580, EXL5,
AT3G44820, AGD13, AT5G14940, PAL3, AT2G35130, AT4G10630, AT3G30147, AT1G10385, PSAK, GAD, AT3G18280, FSD1, AT3G16590, SNRK2.3, AT3G59890, DiT2.2, AGL83, EMB976, AT1G26771, AT2G35075, AT1G53190, AT2G28570, AT5G28996, bHLH39, MP,
AT1G10455, AT5G22780, ATPP2-B3, AT2G27535, AT5G39230, AT5G15190, AAT1, AT3G13510, AT3G05450, ARAD1, AT1G48010, scpl20, AT5G60260, MIR168a, PGA4, AT1G36078, AT2G36724, AT4G30230, GAE6, AT5G55350, FLA5, Iqd4, CAL, AT3G05260, AT3G45220,
AT3G27884, AT3G20900, GDI2, AT1G43290, LAC5, UGT78D1, AT2G12461, AT2G14846, GPX5, AT2G14830, AT4G11730, AT4G39020, bZIP58, AT2G29030, AT5G29591, AT4G20210, AT1G30030, HDG8, ORC6, PRB1, AT4G35410, PDE149, AT5G40000, AT3G03040, AT1G61890,
cwINV6, AT5G26015, AT3G24680, AT5G35930, BBX19, EXPA8, TT1, AT3G31422, AT3G52561, AT4G02540, AT2G35590, AT1G03210, UXS5, AT5G65590, WRKY67, AT1G78110, ACL, AT5G53635, EMB269, EXPA9, AT5G66790, HB-1, AT5G54370, AT5G32103, AT1G29700,
AT5G16590, TPR2, AT1G25240, AT5G04347, SWEET10, AT3G55677, AT1G23500, AT1G09195, MNP, SIM, AT3G05727, PUM9, ECT11, AT2G21045, ZTL, ETT, AT3G45710, FSD2, AT5G15080, AT5G43550, TSC10A, AT2G35730, ROP1, SHB1, AT4G22235,
AT3G10290, AT3G12930, DAG2, NAI2, EXT3, MIR825, AT1G34545, AT2G40720, AT1G59570, DOF4.4, AT5G43150, AT5G05657, LP1, SHW1, ESE3, 4CL5, AT3G44180, AT3G11870, AT1G46624, AT5G60650, AT1G43777, MLO7, AT3G28560, KNAT6, DOF4.3,
ATERDJ2A, AT3G23450, ROPGEF1, MLP423, FLN1, AT5G28250, AT1G73970, AT5G35690, VFB2, AT1G56610, ACR3, AT3G07210, ENODL22, AP1, AT5G37070, AT5G42895, AUF1, AT2G14950, G18F, AT5G64880, AT3G42550, BPEp, AT4G24015, AT4G10800, IMPA-5,
AT5G21535, AT1G68240, AT3G30600, ACD11, AT4G29600, AT3G11580, AT1G70209, SERK5, HMA3, LAC8, AT1G30860, ABIL3, AT4G19910, AT5G20820, AT3G06200, AT1G51480, BETAG4, AT59, AT4G33560, AT1G32470, AT4G15450, EXO70H3, HAC2, PP2-B12, AT3G24120,
AT5G28263, AT1G29640, CLC2, PKR2, APRR6, ERF3, AT4G11340, CSLD4, AT3G44262, RRA2, AT3G21080, AT1G59725, AT1G10280, PERK8, AT5G45960, AT5G23665, AT4G12160, AT4G36640, PAP3, BHLH92, AT3G29305, AT5G11412, PUB15, AT4G18280, AT2G18162,
AT2G03200, AT5G33251, WRKY18, SCPL45, LSH6, AT5G07760, TTG2, AT1G79470, AT1G31274, AT3G26260, LNG2, AT1G01990, AT2G31730, AT1G69190, SCRL14, AT5G01710, AT3G45093, NPC3, AT3G30335, JAZ10, CYP96A9, NUDX25, AT2G28220, BKI1, AT1G14730,
AT3G03828, AT1G48680, AT4G08598, GDU4, AT5G20858, CASP2, AT2G11220, AT1G08790, AT4G18060, AT1G35840, AT5G38400, AT4G18580, AT2G06090, AT1G30280, AT2G07100, FBS3, AT3G43220, AT1G07175, AT2G12460, RFO1, AT4G07340, AT5G12900, AT1G31940, AT2G39300, AT3G16280,
SQS1, AT2G21188, MAG2, ABCG24, AT2G46662, VEL2, CYP84A4, LCR36, EXO70D1, ALF5, PDF1.5, NAC047, AT1G02650, AT5G13890, AT3G30744, AT3G52920, LBD11, AT2G29610, AT5G09445, AT4G10820, UMAMIT38, AT3G45740, UGT72E3, ORP4C, AT5G25310,
BGLU21, AT4G04745, TRM27, MIR165a, SEC3B, AT2G19120, AT5G23870, AT5G09620, AT2G10600, AILP1, AT4G25160, AT3G42980, AT3G61660, AT4G27415, TTN1, AT3G45245, AT1G12390, NFU2, AT3G46320, AT2G22200, AT1G36890, AT5G35400, NFU3, PELPK2, BGAL7,
AT3G30110, AIRP1, MS1, AT2G42330, DHNAT2, AT5G60390, EXLA3, MAPKKK14, AT2G27935, AT2G22620, AT3G13310, TO2, AT1G76210, AT1G20875, AVA-P4, AT5G52160, AT5G20880, AT5G51510, AT1G17310, LARP1b, AT5G43410, RHS12, AT3G22570, AT5G24210, OPS,
PSY, AT4G17280, AGL53, AT5G62830, AT3G43730, ACR4, AT3G04210, GLR2.5, AT5G50220, AT1G76870, ARFB1A, TGG2, AT1G25570, AT1G61180, NET1A, AT1G62330, AT4G12540, TOR, ACS6, PIP1B, VTC4, AT5G28919, AT5G63350, AT3G28940, SRO5,
AT2G03932, NF-YB4, AT1G06135, AT5G17725, WRKY74, AT1G24220, PLAT2, AT2G24880, AT1G36570, AT1G63535, ADC2, AT5G10990, AT1G11920, ALY4, AT3G04350, AT2G22320, ORA59, HB16, AT4G05018, AT4G00300, CRK20, AT1G43330, AT3G42100, AT2G39975, AT5G26280,
AT2G22930, AGL48, AT2G37200, AT4G14650, PYL11, AT1G18660, CLE5, CIPK19, LBD38, MYB89, PP2-B14, CYP72A9, AT1G47389, AT4G13690, SIAR1, AT4G11910, RAD23B, AT1G62070, AT3G48490, AT5G59662, AT5G17140, AT2G02830, AT4G37690, SR34a, AT5G17270,
JMJ18, AT5G52450, AT5G33270, HAG1, SHH1, AT3G25210, AT1G22630, MBD10, AT3G02740, AT3G52740, AXS2, ELF4-L3, AT1G65920, BME3, AT3G42792, AT1G35537, FMO, AT3G21450, AT4G33180, AT4G13730, RSL4, NAC2, AT1G50070, UEV1D-4, AT1G08910,
AT1G56145, AT4G39040, IAA28, AT3G33011, AT2G24761, AT1G21010, DHDPS2, ENODL18, AT4G36980, SHN3, CCR2, AT4G28240, PP2-A15, HWS, BGLU17, AT3G04190, AT3G51580, DOF2.4, CYP71B29, AT3G52360, MYB53, AT2G05060, AT1G14330, HSFA6B, AT1G52450,
AT1G63570, AT5G08505, SADHU3-1, AT3G57680, CCC1, AT1G23030, AT2G45460, GF14 PHI, EDA2, BBX28, AT5G09340, PCK2, BXL1, AT3G42460, AT3G25610, AT5G18150, AT1G67870, AT3G30751, AT1G12730, AT1G28020, BBX30, MKP1, AT5G16360, MYB3R2, AT3G24840,
AT5G53220, AT1G69252, AT2G44600, PAP5, AT2G22520, AT1G16905, AT1G77790, RALFL9, OFP9, AT2G09862, AT1G75800, AT1G54610, AT5G19170, AT2G39400, NAC082, TKI1, AT1G72410, AT4G07946, AT4G02310, AT5G37010, AT5G48210, SAM-2, AT5G45275, AT5G18403, AT2G19460,
GAE3, AT2G43220, HSD3, AT1G37037, AT5G27247, AT4G13320, AT5G36657, AT5G43745, AT1G20795, AT5G63070, AT3G60935, AT1G47813, FKGP, AT2G38255, SUFE2, B70, AT2G34480, AT1G56050, AT5G57181, AT4G16790, AT1G61667, CYB-1, ROP10, AT5G02540, PGSIP7,
AT5G06970, AT5G62770, UGT71C3, AT1G35920, PEL3, AT5G27889, AT1G76070, AT5G45840, AT2G26110, AT3G32389, AT3G57950, AT1G03280, HAT2, AT4G33770, CPD, AT3G50810, bHLH071, AT1G67328, AT5G05960, MRN1, DPBF2, CRF2, AT3G28420, AT2G01510, AT2G40070,
AT3G26860, AT4G03292, AT3G27329, AT5G35530, AT3G22150, AT1G12930, GRP23, ICL, AT3G13227, AT2G46050, AT2G31432, AT2G11345, AT1G33370, IBH1, AT5G11475, AT4G01895, AT1G28240, EDA18, GSK1, AT1G36200, SZF1, VGDH1, RBL4, AT1G05310, AT3G53400,
AT3G52705, UGT72E1, CKX4, AT1G77960, AT4G04050, AT2G19970, CPK6, AT2G36570, FUT11, AT1G62030, AT5G62865, AT2G24400, UGLYAH, AT1G52855, AT5G37960, HINT3, BRI1, MED21, AT1G09660, AT3G10310, AT1G24733, TAT7, LIP1, MIR397b, AT5G47390,
AT3G49190, AT2G07020, AT5G32825, AT4G32285, AT3G47200, LSD1, AT3G53990, MAC3B, AT5G09800, THA2, AT1G62520, AT5G17440, AL1, TCP15, AT3G42250, AT1G22980, POB1, AT4G06642, AT1G64250, ERD3, AT1G75760, PRHA, AT3G07340, CNGC1, AT2G34160,
AT5G18650, AT1G69130, AT1G52315, GSL12, GolS6, AT2G15760, WOX1, AT5G56390, AT3G30320, AT3G58730, AT2G02440, AT1G42396, AT3G42570, AT1G73570, ACS4, AT1G81020, TGA7, AT2G24700, FAB1C, AT5G33386, AT5G29624, AT1G48330, AT3G53960, HB34, AT4G26255,
AT5G26350, AT1G15090, RPS5B, AT4G34780, RALFL4, AT1G27490, AT3G26340, AT4G13130, AT3G14060, APE2, AT1G25520, AT2G16990, AT4G08780, ATXR6, AT3G32960, AT2G39805, AT5G42010, WRKY54, LCR47, AT1G75590, AT5G42405, THX, NADP-ME3, AT1G52155, XT2,
emb1211, AT4G18905, AT1G21380, AT3G52500, AT3G10530, AT3G47010, THO7, PGRL1B, NAC064, AT1G52600, CYCB2;3, MOT1, AT2G41890, AT5G11650, AT2G11852, AT1G76600, ATCES1, AT5G18130, ENODL12, LBD26, AT2G45610, TRM17, UMAMIT21, AGL72, AT3G58690,
AT1G66480, AT5G44060, PPC4, MLP329, FIM5, AT4G34690, MIR403, AT3G27025, AT1G61330, FER4, CYP97A3, AT5G56980, AT1G02630, AT1G63740, CLE14, AT5G37940, ROPGAP3, AT2G46535, NUC, AT3G31450, AT2G14285, Cand3, AT2G04115, AT4G04273, AGL42,
AT1G33835, AT2G31990, AT1G73110, AT2G25150, AT1G53430, AT1G58248, AT4G18650, AT1G60080, AT3G43442, AT5G64110, AT5G01365, SnRK1.3, AT3G44760, AT1G67105, GATA9, AFP2, PIF4, AT2G05642, LOG2, ATAF2, AT1G13605, AT5G07080, AT4G37700, AT3G43126, AT3G11950,
GRP3S, AT4G09070, AT1G78030, AT3G02160, AT5G42320, AT5G19250, RABA6b, MYB77, GH3.17, STP14, AT1G62820, AT1G78400, AT5G34868, AT5G59100, AT2G37960, AL5, MYB85, AT2G10670, AT5G37476, AT1G42385, CPK5, KLCR2, AT5G49090, AT3G32375, AT5G12850,
AT1G78140, AT2G16610, PSS1, ABCG7, AT3G24068, AT1G35183, ARR3, UBP20, XTH16, AT3G42680, SDR2, AT4G20230, AT3G13433, AT5G06560, AT3G62790, RTNLB13, AT1G76190, AT5G45530, BRG1, AT4G31330, GLX2-5, AT5G32470, PIL5, AT1G33840, UPL4,
AT5G47090, IDD11, AT3G28570, TPPE, ROPGEF3, AT5G63145, AT4G29090, EMB1135, AT5G33285, AT5G60310, AT3G44006, AT5G28580, AT5G57655, AT2G24480, AT3G26511, emb1138, AIF1, AT1G65570, AT3G32029, PUM12, CS26, AT5G65609, NCED9, AT1G13680, TEM1,
AT1G01310, AT5G41630, AT1G10380, AT3G49142, AT5G64855, AT1G35645, AT5G57400, AT5G45700, AT2G18530, NUDT9, AT2G27180, AT3G55760, RTFL3, PP2-A7, AT1G35480, AT5G34960, WOX4, AT2G32240, AT1G47940, AT2G23840, AT3G60670, AT2G12325, AT5G28143, ADK1, AT5G53380,
AT4G26540, AT3G46810, AT1G26950, AT3G55240, ERF5, EXPA2, AT5G37750, AT5G48110, AT1G67590, AT2G39560, AT4G11385, AT1G50590, AT1G75420, ORC5, AT3G15810, AT3G15480, AT5G63180, AT1G30670, MYB15, AT2G22880, AT1G35430, AT1G06090, AT1G48698, AT1G76630, AT2G16881,
AT3G28950, AUG3, Hop1, AT5G12880, AT1G76994, AT5G50020, LCR32, PSF2, AT5G20000, AT1G29240, CEL5, MYB5, AT3G26590, F3H, RAB8C, AT5G06540, AT3G48950, AT3G21770, AT5G62730, AT4G13840, AT1G53420, KCS20, AT5G42430, AT2G29040, AT2G35170,
MYB26, AT3G48940, AT3G60200, AT5G58390, AT5G51500, AT4G04175, SP1L3, AT3G30747, AT1G73580, FANCM, CYCA2;3, PSAE-1, AT2G28330, NAC041, AT1G37040, MAPKKK18, AT3G60238, AT4G33720, AT5G53588, LURE1.6, MLO1, AT3G61920, AT4G16770, AT5G47150, AT1G59710,
AT3G04732, AT1G54950, PVA12, AT1G36927, MBD1, AT1G48720, scpl30, RCA, AT2G13310, WRKY42, PLL4, AT2G47610, AT5G49530, ckl12, AT2G11522, AT5G61710, AT4G28650, AIR1, AT5G09490, AT1G14590, AT5G25000, CLL2, HB17, AT4G25780, AT1G02030,
IPK1, AT2G35765, AT1G05290, AT3G51700, AT5G52020, PDE338, AT2G17295, AT1G48750, GH9C3, YLMG1-1, UNE9, AT1G10740, AT1G70550, AT3G57000, AT4G37290, CUL4, AT5G19257, AT4G06522, CYP82F1, PYD1, AT1G43715, AT5G11325, AT4G08110, AT2G25980, AT1G28002,
AT2G10232, HSD5, GA2OX7, AT5G51580, AT5G41960, ABCG25, AT1G21320, AT1G18470, AT1G65710, AT2G32470, ML5, RIP3, IBR3, AT4G02715, RABA1e, RIPK, AT1G33950, AT5G67120, CYP705A13, AT4G37235, UK/UPRT1, AT1G07795, CHX18, AT1G76830, AT1G75360,
AT3G29630, AT5G18065, AT4G05150, AT1G75370, AT4G08875, AT4G03981, AT5G56310, AT4G04170, AT5G21280, AT1G34220, AT1G15490, AT2G24530, AT2G12770, DAR7, AT3G30465, AT4G32295, AT5G22990, AT3G20490, VFB1, UKL2, AT1G47790, GALS3, AT1G57550, AT1G75510, AT2G38100,
AT2G44500, QWRF2, AT4G21580, AT3G16060, AT5G28671, MUB5, FdC1, AT5G67020, TEL2, AT1G68710, NTT, AT3G06780, AT3G59240, ARL2, AT1G22180, sks16, AG, AT1G12120, AT5G41290, AT3G28610, AT2G46140, AT5G19710, ROP2, AT4G00170, IAGLU,
AT2G16140, STZ, EXL2, AT1G19190, AT5G66710, AT1G52190, AT3G51110, ARF6, HDG1, AT5G28894, NAMT1, AT1G23149, AT1G24200, AT5G33070, KMS1, AT5G24155, JAZ8, AT1G34060, ABCG13, AT3G03280, AT3G51130, AT1G69680, AT3G62350, AT3G06600, AT1G74320,
AT3G45790, AT3G52870, AT2G05670, EXPB6, CYP71B38, KAN2, AT1G02681, UBQ7, EXPA6, AT4G36105, EIF3B-2, AT3G06330, AT1G16840, AT1G28280, AT3G44640, AT4G14920, AT5G57700, AT2G05580, AT5G26260, cpHsc70-2, BPC3, MAKR6, AT3G12510, IRX9-L, CPZ,
AT1G07760, AT4G22630, AT5G09850, AT2G42370, AT3G44091, AT3G58180, AT1G72500, AT3G20362, PP2-A6, AT1G19025, P1R1, AT3G46990, AT4G18335, AT2G02630, GBF6, COP9, AT1G09390, SYP31, AT3G26700, AT5G65820, AT5G07170, AT4G02555, AT2G04680, AT3G55230, HXK2,
AT5G64550, AT2G03860, KDR, AT3G60260, ZIP7, RTFL2, AT5G62650, AT2G18220, EMB3127, ROPGEF14, RTV1, UCC2, AT1G18910, AT5G65990, BGLU27, UBC26, HTA6, GRP5, TAA1, AT1G76820, CKX5, PKT4, AT2G07212, HEXO2, AT2G07700,
AT3G63210, AT2G27315, AT2G45750, AT5G01090, GAMMA-TIP, PME1, AT3G03776, PK1B, XTH8, AT2G07030, AT3G44770, AT2G46420, LBD25, AT5G54150, AT5G58005, AT4G19095, BBX29, SYP124, PP2C74, AT5G22930, AT3G59710, CYP72C1, AT5G11700, RR20, AT1G43766,
AT5G58280, AT3G30510, AT5G02070, AT5G57060, AT1G64130, AT4G33905, AT1G79170, AT3G30235, AT2G14810, AT2G40820, ZYP1b, AT3G17230, AT5G41614, Phox1, AT3G21100, AT2G37140, AT3G25750, AT2G18840, AT3G28580, AT5G43420, AT4G39672, AT4G34560, PEPR1, AT3G28850, AT4G39050,
MKS1, AT5G35720, CBL2, CESA1, AT5G58000, AT3G60647, NPGR2, HDK, AT4G39610, TOPP3, PIN6, AT4G09870, RIC6, AT4G19410, PANK1, AT3G24210, LBD20, AT1G30920, AT1G20240, AT5G50140, AT4G17810, AT3G20015, RPF2, AT1G13630, AT1G50210,
PERK4, AT3G43950, PRK4, MYB122, AT1G49570, OBP4, AT5G41030, AT2G28920, IP5PI, AT5G40830, AT5G40630, AT2G36470, AT3G50490, MLO14, AT3G46206, AT5G62240, EMB2756, AT3G26605, LOG8, WRR4, AT1G80540, AT5G23535, ATN1, AT4G36370, PHT1;6,
AT5G42350, AT2G45161, AT1G36915, GPX1, AT4G22265, AT5G46040, PDIL1-3, AT3G50040, AT1G79100, SULTR3;1, JAG, AT4G06630, AT1G27040, AT4G20320, TCP1, AT5G53500, CYCD6;1, AT5G36296, SMO1-1, AT5G51930, AT5G35607, AT4G10910, AT5G25420, AT1G12490, AT3G33103,
AT3G42800, RCF3, AT2G11110, AT4G25930, AT2G22530, AT5G28410, AT1G43997, AT1G68250, VIM5, AT4G34320, AT3G60730, maMYB, AT5G17820, AT4G00005, AT4G06571, AT3G25590, AT3G05080, AT4G22750, AT1G24140, IGMT5, AT5G24990, ZPR4, AT3G60540, AT2G12407, AT5G56200,
AT3G56740, SBP3, bZIP7, AT2G11970, BTS, FLA7, AT5G51250, AT5G54220, AT4G26340, NHO1, AT1G36030, AT2G01240, ERD2, AT3G29265, AT4G16765, AT5G60010, SGS3, AT5G41720, FAH1, AT2G25687, AT5G55970, AT4G11393, AT4G08790, AT1G73920, D6PK,
MAKR4, AT1G42705, HXK1, FMA, AT2G34835, AT4G19940, UMAMIT32, GATL10, SADHU9-1, AT5G28960, AT1G53163, PPR596, AT5G44970, MYB39, AT5G30390, AT3G61715, AT4G03950, AT3G29680, AT4G09690, 3BETAHSD/D1, AT3G53250, AT3G55960, SCPL32, AT3G33169, AT1G23710,
AT5G28469, AT5G41280, AT1G58590, AT3G01345, AT5G53620, scpl28, AT1G05380, AT2G37990, AT3G06778, AT2G07521, MLP168, AT5G34500, AT5G49640, AT1G72880, AT3G09975, LAC12, AT2G12490, UCP5, AT2G04020, MAM1, PME61, MIR395d, HEC1, AT5G07650, AT3G50755,
AT3G59070, AT5G28900, AT2G04037, AT5G57345, AT1G54010, FYD, AT2G47330, AT5G35118, EXL3, AT4G19760, AT2G03958, ATHXK4, AT5G06685, AT2G05260, UMAMIT13, AT5G27930, NG1, POK1, LAC3, MYB25, AT3G57880, AT3G45285, OPT8, PAD3, AT2G16540,
AT2G46170, AT3G44150, MIR167c, AT5G65380, AT5G47350, AT1G53600, AT1G36990, AGL20, AT5G43040, ASG3, AT5G39471, AT3G16900, NAP, AT2G17705, AT5G35610, AT1G49090, TTL4, AT2G35200, RKD2, AT5G41774, AT1G51870, AT1G17665, AT2G26215, AT1G10682, AT2G40240,
MAPKKK16, MIF1, HYL1, AT2G25697, AT1G32930, IAA9, AT1G10390, GSR2, AT5G35970, AT1G18170, AT1G21090, AT3G46700, AT4G08596, AT3G11300, BON3, AT2G39795, AT5G05070, AT1G76010, AT4G20290, AT3G27283, AT4G08871, CIPK16, AT2G14940, AT3G42240, AT1G44000,
AT5G24650, B160, AT5G59480, AT4G18975, AT3G56277, AT5G49215, AT3G24790, CIPK13, TRM21, AT2G35430, AT1G26410, AT1G78310, AT2G09953, AT5G37280, AT1G53640, AT1G73860, PSK4, AT2G15750, AT1G64235, AT3G62200, AT3G26265, CML41, MC9, GID1A, AT1G61230,
AT1G26880, PGR7, AT3G19850, p24delta5, UGT85A7, AT2G33640, AT5G51650, AT5G50010, AT5G48730, PAF2, AT5G54240, ASF1B, HSP91, MLO11, AT5G38378, AT1G33850, AT4G04430, AT2G25320, SUVR4, CPK27, AT1G11925, AZG1, AT5G14790, AT2G25270, AT2G39640,
AT1G52780, AT4G16475, AT2G12408, AT3G62336, AT3G06660, AT3G46350, GORK, AT4G16510, AT3G25630, AT2G27360, SNL5, UCNL, AT1G10880, XTH6, AT4G11030, CML23, AT1G67310, AT4G14135, MIR166e, AT5G57510, AT1G68110, AT5G45910, ABCA5, AT2G07480, AT1G62225,
SYTD, AT5G38710, AT4G39190, AGP17, AT1G09510, AT2G10240, AT1G36940, GAE5, AT5G54340, AT4G21250, AT1G32049, SCRL4, AT3G56900, AT1G30710, PIP2A, AT2G03960, AT3G59020, GUS2, AT3G11385, AT5G55893, AT5G52270, PME2, AT3G18950, CYP702A5, AT1G36650,
AT1G73480, AT4G24340, AT3G29727, WRKY62, AT1G77830, AT2G11010, ST2A, AT5G18310, PHP, AT3G28200, AT2G06600, AT5G47490, RALFL20, AT2G27950, AT3G30170, AT1G24145, AT2G03955, LSMT-L, AT4G22785, AT5G10400, AT2G38380, AT4G05475, AT4G29035, NF-YA2, AT4G02830,
AT4G22000, AT4G23500, AT5G61370, AT3G22230, AT3G09980, ICK6, AT5G27280, AT3G03510, AT3G12020, AT5G29029, AT2G47820, AT4G08260, AT1G31319, AT2G16460, AT2G07580, AT5G42645, AT2G10980, AIRP2, AT1G64540, AT3G06620, AT4G27870, MEB2, AT2G04036, UGT85A2, MEE20,
IQD1, AT5G61590, AT5G53030, AT5G43800, PDIL1-2, AT1G07920, NF-YA10, AT5G25600, AT2G06045, NRPB4, AT1G80520, CRF1, AT5G63700, AT1G43300, AT1G04030, KAN3, AT3G27680, LEC2, AT3G47510, AT5G11090, VSP2, AT3G01730, BPM2, AT1G66010, AT5G03310,
AT1G78850, NUDT10, AT2G05910, AT4G04223, AT5G05020, AT2G33620, AT2G14692, AT1G05870, BUB3.1, OPT6, AT1G21528, CDL1, AT3G26770, EIF2 BETA, QKY, ROPGEF4, HMGB3, AT4G12950, AT5G07310, NRPE3B, AT1G51000, DELTA-VPE, AT4G08028, AT5G52280, AT2G22060,
AT3G22100, AT5G60160, RABH1c, LCR5, AT3G47680, MAX2, NIG1, ROPGEF13, AT4G08510, SNC1, AT4G40080, GLX2-4, HB5, AT3G32035, PIRL9, URH1, AT3G57830, HSFB2A, AT2G05030, AT1G23960, 5PTASE13, AT3G49610, CCS, AT3G15300, LBD29,
AT1G36690, AT2G06560, AT4G23730, AT5G05830, AT1G09935, AT1G17830, AT5G57480, AT3G56810, AT3G43144, AT1G69160, FAR5, ORP4B, AT2G11180, UBP18, AT2G31420, RABG3d, AT1G04490, LHCA3, MIR844, AT3G10820, AT3G22540, PEX11C, AT5G35525, NRP1, AT3G44605,
AT1G22100, GH9B1, AT2G47560, AT5G47430, UPB1, AT5G48660, AT5G66270, AT5G11960, AT2G11190, BAC2, AT2G16630, AAT, GAD3, AT2G13463, TIC, AT1G05710, AT1G20110, AT1G57690, AT5G45720, AT1G31460, AT1G15620, AT4G06537, GS2, AT1G74940, AT1G18720,
LRR XI-23, AT5G27606, HIPP21, TDT, AT5G61280, IDH-VI, scpl21, AT3G27270, AT2G01560, AT3G56275, AT4G06678, CPK22, AT4G20450, AT1G80510, ABCA7, AT1G49700, CYP71B9, AT1G31540, AT3G25280, AT5G42840, ALDH12A1, MIR159c, ROPGEF5, AT2G23860, AT2G04495,
AT5G37330, AT4G01180, AT1G52430, LCR52, JMT, AT5G45670, PHT1;3, J8, PNG1, CAT6, DME, AT1G35890, RKD4, UBP19, AT4G10530, AT5G48900, ROC2, AT2G06910, AT1G32110, AT4G25790, CLE26, CAM8, SRFR1, RPB5D, AT5G36090,
AT1G21930, AT4G07550, AT1G12510, DEAR2, AFB4, AT4G07425, AT5G52620, AT4G22020, AT1G26520, AT2G22340, AT4G09190, CYP96A1, AT5G54360, LCR20, ASD2, AT1G15470, ACR5, HB20, AT4G01516, CID12, AT2G47280, AT2G37840, AT4G37710, AT1G55660, AT1G29060,
LTP12, AT1G05140, AT3G30570, RPS18C, AT1G75388, AT4G35987, AT2G28671, AT1G76065, ILL5, PAP22, AT1G43810, ATL3, AT2G13980, AT3G11370, AT1G26610, AT5G64690, AT3G61700, AT3G58640, AT1G68568, AT4G37530, AT4G26310, AT3G43715, PAE1, AT4G19430, AT5G44260,
AT2G41670, SCA3, BGAL5, AT2G43371, AT1G33813, AT4G04525, AT3G58560, AT2G28730, AT3G18800, AT3G01490, AT2G05770, SSP, ARGAH2, AT3G58330, MRB1, MSL3, YSL7, AT5G07322, AT5G17080, AT5G08010, AT1G71070, UVH3, AT3G25805, HY2, AT5G22440,
RRTF1, AT4G13010, AT5G47420, AT5G62800, AT4G01455, APD4, AT2G20465, AT3G01820, ALMT6, HTB11, AT5G12440, ARL, AT2G46490, HCF106, EMB2656, AT4G02320, ADPG1, LHT1, GLYI4, AT3G24670, AT1G51240, AT1G53100, AT5G52580, AT3G25080, AT2G24545,
PUX3, AT1G26620, AT5G16700, AT1G52060, AT4G06627, NUDX13, AT1G51350, AT4G29240, AT2G38390, AT4G10880, UBC18, SCL13, AT4G16540, RTE1, AT1G35220, AT2G27440, ADF7, FH6, AT5G26190, AT2G47250, WAG1, AT5G50361, GTB1, WOX14, NAC014,
AT3G53730, AT4G37080, AT4G05510, BSK1, AT5G23390, GATA14, AT2G46620, CYP715A1, AT3G31068, AT2G07320, AGD6, AT2G45540, AT3G07820, AT1G52670, AT3G23633, AT1G66540, AT3G29230, AT1G26761, AT2G07070, ATL4, AT1G12600, AT1G75970, AT4G10230, ZIP8, AT1G42490,
MYC3, AT1G48325, AT1G03830, AT4G11180, AT2G15020, GLN1.3, AT2G33520, NTMC2T5.2, AT1G78460, AT3G43175, AT5G35116, TKL, ZAC, AT3G02510, WAKL1, AT4G17612, AT1G07680, AT3G09510, AT4G29100, AT2G13547, AT3G57010, MIR845a, AT3G17340, AT2G04540, RRP41L,
CIPK5, AT1G80320, LYK3, AT5G46150, CLE11, AT2G32150, AT5G46990, AT1G11370, LPR1, AT2G07550, AT4G02750, MAP70-4, AT2G04580, AT1G30190, AT1G03820, AT5G51310, PP2-A11, SPT42, AT2G10965, AT4G01170, AT5G57790, HAM2, AT5G10420, AT3G30281, AT3G42803,
FPA, ROXY1, SYP125, AT4G20480, NIK2, ATGA2OX3, RHD6, ELP, RIP4, AT1G30660, AT5G23750, AT5G37320, AT4G13760, AT2G05050, AT5G61570, AT3G45525, AT1G68920, LCR81, AT1G78750, AT3G43570, AGL92, AT5G48500, PPC1, AT2G30115, AT5G14120,
NEK2, AT5G32621, AGO4, IDD14, AT4G10603, AT4G06637, AT5G34431, AT2G15330, AT1G51900, UMAMIT12, AT5G03620, AIM1, AT5G36240, AT5G56325, CYP71A28, AT3G15570, AT5G37150, AT5G28442, AT3G42545, AT1G75730, AT4G12410, CLPS3, hemb2, AT1G66780, AT3G44400,
AT1G65220, LSP1, LCR21, AT1G12530, AT5G35802, GLTP3, AT3G03570, SPR1, LBD14, AT3G27886, KAT3, HB24, AT3G62940, AT4G13230, AT4G22545, AT5G39430, SHV2, GA2OX8, AT1G55525, CYP94B1, AT5G42565, AT5G51400, AT2G32280, EC1.2, AT5G57200,
AT2G18200, AT2G14415, AT4G32460, AT1G27570, AT2G03320, AT2G43871, AT3G10930, MIR156e, AT3G33555, PSAD-1, AT2G13420, AT3G15605, BIR1, AT2G07791, AT5G56890, TBL43, KCS12, AT3G30755, CEP1, AT5G38160, AT5G67430, IRX15-L, AT2G14870, AT2G25530, AT1G65940,
AT1G44760, MYB23, AT1G06020, AT4G04408, AT4G00390, RH8, ABC4, AT5G22160, AT4G22440, CYP96A5, OTP82, PCN, AT3G29635, AT2G17410, ROPGEF12, HDG3, AT4G21705, ABCG40, AT1G30340, MYB17, RABG1, AT4G39140, SDG35, AT4G02180, AT4G09540,
AT3G05936, AT4G26880, AT3G27180, AT5G19900, AT2G19000, AT1G80450, AT1G22680, AT4G33170, ARCK1, HCA2, AT3G42190, ABCA1, AT3G28010, TH1, AT1G49260, AT1G42980, AT3G05110, AT5G55340, AT4G06629, AT3G24020, CSLC6, AT2G39040, BUD2, AT3G43900, AT4G32970,
AT3G16880, ISU1, GBF1, AT5G02090, RAP2.7, NAC019, ASP1, AT4G19740, AT2G02870, GTR2, BSL1, AT2G10510, LRL1, GASA5, MAN2, AT1G09440, AT2G46940, SEN1, AT5G56260, IQD13, RHD1, COBL5, AGL54, MIR173, AT2G21930,
AT2G43850, AT4G00750, AT1G48150, AT5G59540, AT5G40640, AT4G37510, AT4G31805, RALFL24, YLS7, AT2G29360, AT5G26690, HIT3, ARF3, AT3G42434, AT3G47380, AT1G60200, AT5G20030, AT5G45580, AT1G44835, AFB2, AT3G30690, AT5G36015, AT5G04090, AT4G28397, SOS4,
AT5G19590, AT4G00940, GEX3, AT2G40995, AT1G14560, TOE2, BRG2, AT3G55646, AT2G02490, AT5G05910, AT3G62097, ADR1, AT3G29570, AT1G35270, AT2G43120, AOC1, KAC2, AT2G25460, NF-YB8, AT4G17718, AT2G26692, PR4, AT2G46300, AT3G16580, AT2G16110,
AT5G14370, AT1G36732, AT3G05640, AT5G42050, AT2G27320, nMAT1, AT4G38860, AT1G56675, GLCAK, AT1G30455, AT1G31245, PAA1, AT3G61389, AT3G28780, AT5G45360, FUS3, MDO1, AT4G36550, NIMIN1, AT2G20710, AT1G08280, AT3G56060, AT1G74120, AT5G20100, DL1D,
AT2G04470, AT3G25597, AL2, AT1G70900, AT5G56990, AT2G31945, AT5G45905, SHA1, AT5G43020, AT1G60240, AT5G55855, AT2G41120, AT1G44010, ABCG9, AT1G79720, AT1G05270, AT1G75550, AT3G23175, LURE1.2, RLP21, AT4G03823, AT1G35150, AGP9, AT5G20770, CIPK25,
MIR849, AT1G33709, AT2G46780, AT1G47765, MEE3, SBH2, IPS1, ETG1, AT3G43830, AT2G35830, KRP2, AT1G12855, AT4G26375, AT5G02360, AT3G11350, LBD5, DRNL, CXE12, AT1G31772, PLL3, REF6, EDA39, AT2G04810, AT1G11112, RPP8,
AT5G62560, AT4G04150, AT3G25725, AT2G05220, AT5G23027, AT1G56553, AT2G45040, TAG1, AT5G28253, AT3G61035, AT1G52470, AT5G25560, AT4G33550, SADHU8-1, PID2, PnsL2, AT5G45120, GSTU15, AT5G62110, AT3G43180, AT3G60805, AT2G27775, AT2G38180, AHL20, ALC,
AT4G13600, PTB1, NCED5, AT5G25240, AT5G03060, BGLU36, AT1G56418, AT5G03090, AT2G38780, AT5G57340, CYCA2;4, AT3G60490, AT3G46890, LCR17, SMG7, AT5G27965, AT3G01331, bZIP6, AT3G24690, AT3G27640, AT3G55254, AT1G53610, AT2G34000, AT1G30820, AT3G46360,
AT2G01818, AT3G44120, AT4G14615, AT1G47705, AT1G66690, AT1G69150, AT5G33175, AT1G12570, AT4G29200, TBL9, LBD10, GONST3, FDH, AREB3, AT3G43080, AT5G22791, AT1G61100, AT4G38900, PEN3, AT5G46170, AT3G63240, AT5G66780, AT5G55055, AT1G14450, AT4G38340,
AT2G14640, HAI3, MYB19, AT1G17960, PTF1, AT4G17210, AT4G02250, AT3G33572, AT3G27250, AT3G48745, MIR426, AT5G61240, HAM3, AT5G38830, ATG13, CXE18, ProT3, AT4G06635, AT5G03580, AT1G13720, COL4, AT5G59930, HDA7, AT5G61330, AT3G56770,
ARLA1C, AT3G17430, AT1G23950, AT1G36070, AT5G54870, AT1G29660, HKT1, AT3G43635, AT2G35208, AT5G35796, TAS3b, RPS5A, PPa5, AT4G32800, CRR3, AT1G48230, CYP81D11, PE11, MYBL2, AT5G04970, AT1G59880, AT5G11420, AT4G10970, AT5G47480, AT3G42810,
CYCA2;1, AT1G32040, AT3G44205, AT5G48550, AT3G43880, AT3G15670, SSL3, AT2G14843, AT4G28330, AT5G48630, AT1G42420, PIP2;4, ALDH10A8, AT5G33370, BAS1, AT2G16290, AT3G30250, WRKY59, GLR2.7, sks13, AT5G38440, AT1G53400, MUB6, CKX2, AT4G37520,
AT4G38640, AT1G11780, AT3G43240, AT1G75530, AT2G40004, AT4G05460, AT3G45243, PUM17, AT2G04770, BZO2H3, MRU1, AT2G24791, AT1G36110, NIT3, DRB2, AT1G23724, AT5G52740, AT4G13955, MIR858a, AT3G60680, RPL21C, RCAR1, AT4G04632, LIL3:1, AT3G31460
